Organism: Homo sapiens
Source: KEA3, PIPs library
Content: binding partners predicted by PIPs

Interacting proteins (25):
CAP1, CAV1, CBLB, CFL1, CFL2, CNN2, COPA, CYTH4, DSTN, EEF1A1, GSN, JAK1, LCP2, MAP2K1, MAP2K2, MAPK3, MSN, PLD2, RAC2, RAP1B, STAT6, TMSB4X, VAV1, WAS, WIPF1

Kinase: STK10 (serine/threonine kinase 10)
